Organism: Homo sapiens
Source: DISEASES (Jensen lab), knowledge channel; confidence from 1 to 5

Genes annotated directly (6):
- MAPT (microtubule associated protein tau): confidence 4, AmyCo; UniProtKB-KW
- CTSD (cathepsin D): confidence 4, AmyCo; UniProtKB-KW
- PSEN1 (presenilin 1): confidence 5, MedlinePlus | confidence 4, UniProtKB-KW
- APOE (apolipoprotein E): confidence 4, AmyCo; UniProtKB-KW | confidence 5, MedlinePlus
- PSEN2 (presenilin 2): confidence 5, MedlinePlus | confidence 4, UniProtKB-KW
- APP (amyloid beta precursor protein): confidence 4, AmyCo; UniProtKB-KW | confidence 5, MedlinePlus

Genes annotated directly: confidence 4, UniProtKB-KW (14):
TREM2 GSK3A SORL1 UNC5C ABCA7 DBN1 RALGPS2 PPP5C SNCA TM2D3 ADAM10 GSK3B MT-ND2 MT-ND1

Genes annotated directly: confidence 4, AmyCo (8):
APCS CLU IL6 CST3 CTSB A2M SERPINA3 HSPG2

Term: tauopathy
A neurodegenerative disease that has material basis in the pathological aggregation of tau protein in so-called neurofibrillary tangles (NFT) in the human brain.
Identifier: DOID:680
Synonyms: tauopathies
Parent terms: is a neurodegenerative disease
Child terms with annotated genes: Alzheimer's disease (28); progressive supranuclear palsy (1)
